regulation of interleukin-23 production
Canis lupus familiaris, Gene Ontology annotations

Any process that modulates the frequency, rate, or extent of interleukin-23 production.

Identifier: GO:0032667
Synonyms: regulation of IL-23 biosynthetic process; regulation of IL-23 production
Parent terms: is a regulation of cytokine production
Regulates: regulates interleukin-23 production
Child terms with annotated genes: negative regulation of interleukin-23 production (1); positive regulation of interleukin-23 production (4)
Aspect: biological process
Evidence codes: IEA electronic annotation

Genes annotated directly (1):
- TGFB1 (transforming growth factor beta 1): involved in, IEA

Further genes annotated to more specific terms (5):
CSF2, IFNG, MYD88, PLCG2, TLR4
